Organism: Homo sapiens
Source: GeneSigDB
Tissue: Pancreas
Study organism: Human
Platform: affy_U133A
Source paper: PMID 17363501, Table21

Genes (36):
- ARHGDIA (Rho GDP dissociation inhibitor alpha)
- CAVIN3 (caveolae associated protein 3)
- CCR1 (C-C motif chemokine receptor 1)
- CDK2 (cyclin dependent kinase 2)
- CLEC11A (C-type lectin domain containing 11A)
- FGF13 (fibroblast growth factor 13)
- FGF2 (fibroblast growth factor 2)
- FN1 (fibronectin 1)
- HGF (hepatocyte growth factor)
- IFITM1 (interferon induced transmembrane protein 1)
- IGF2R (insulin like growth factor 2 receptor)
- IGFBP1 (insulin like growth factor binding protein 1)
- IGFBP3 (insulin like growth factor binding protein 3)
- IGFBP7 (insulin like growth factor binding protein 7)
- LHFPL6 (LHFPL tetraspan subfamily member 6)
- MAFB (MAF bZIP transcription factor B)
- MAP2K2 (mitogen-activated protein kinase kinase 2)
- MAPKAPK2 (MAPK activated protein kinase 2)
- MAPKAPK3 (MAPK activated protein kinase 3)
- MCAM (melanoma cell adhesion molecule)
- MMP14 (matrix metallopeptidase 14)
- MMP2 (matrix metallopeptidase 2)
- P3H3 (prolyl 3-hydroxylase 3)
- PCIF1 (phosphorylated CTD interacting factor 1)
- PDGFRA (platelet derived growth factor receptor alpha)
- PDGFRB (platelet derived growth factor receptor beta)
- PLAU (plasminogen activator, urokinase)
- PLAUR (plasminogen activator, urokinase receptor)
- PTGER2 (prostaglandin E receptor 2)
- PTN (pleiotrophin)
- PTPRN (protein tyrosine phosphatase receptor type N)
- PTPRR (protein tyrosine phosphatase receptor type R)
- SPARC (secreted protein acidic and cysteine rich)
- STAT1 (signal transducer and activator of transcription 1)
- VEGFA (vascular endothelial growth factor A)
- VEGFC (vascular endothelial growth factor C)

Signature: pancreas_Jimeno07_39genes
Table 2.Variation in expression of selected  relevant genes in resistant versus susceptible and of intermediate susceptibility cells
